# thioridazine

Organism: Rattus norvegicus
Source: DrugCentral

Targets (26):
- Adra1a (adrenoceptor alpha 1A): pIC50 8.29; gpcr
- Adra1b (adrenoceptor alpha 1B): pKi 8.585; gpcr
- Adra2a (adrenoceptor alpha 2A): pIC50 5.89; gpcr
- Adra2b (adrenoceptor alpha 2B): pIC50 5.89; gpcr
- Adra2c (adrenoceptor alpha 2C): pIC50 5.89; gpcr
- Chrm1 (cholinergic receptor, muscarinic 1): pIC50 8.7; gpcr
- Chrm2 (cholinergic receptor, muscarinic 2): pIC50 8.7; gpcr
- Chrm3 (cholinergic receptor, muscarinic 3): pIC50 8.7; gpcr
- Chrm4 (cholinergic receptor, muscarinic 4): pIC50 8.7; gpcr
- Chrm5 (cholinergic receptor, muscarinic 5): pIC50 8.7; gpcr
- Drd1 (dopamine receptor D1): pIC50 7.76; gpcr
- Drd2 (dopamine receptor D2): pIC50 8.55; gpcr
- Drd3 (dopamine receptor D3): pIC50 7.07; gpcr
- Drd4 (dopamine receptor D4): pIC50 7.07; gpcr
- Drd5 (dopamine receptor D5): pIC50 7.07; gpcr
- Hrh1 (histamine receptor H 1): pIC50 7; gpcr
- Htr1a (5-hydroxytryptamine receptor 1A): pIC50 5.06; gpcr
- Htr1b (5-hydroxytryptamine receptor 1B): pIC50 5.06; gpcr
- Htr1d (5-hydroxytryptamine receptor 1D): pIC50 5.06; gpcr
- Htr1f (5-hydroxytryptamine receptor 1F): pIC50 5.06; gpcr
- Htr2a (5-hydroxytryptamine receptor 2A): pIC50 7.74; gpcr
- Htr2b (5-hydroxytryptamine receptor 2B): pIC50 7.74; gpcr
- Htr2c (5-hydroxytryptamine receptor 2C): pIC50 7.74; gpcr
- Htr6 (5-hydroxytryptamine receptor 6): antagonist; pKi 8.2; gpcr
- Htr7 (5-hydroxytryptamine receptor 7): antagonist; pKi 7.2; gpcr
- Pgrmc1 (progesterone receptor membrane component 1): pKi 6.284; membrane receptor
